Organism: Homo sapiens
Source: Enrichr library ARCHS4 TFs Coexp
Set type: genes whose expression correlates most with the named gene across public RNA-seq samples
Resource: http://amp.pharm.mssm.edu/archs4

Genes (298):
ABI3BP, ABLIM3, AC027612.6, AC074367.1, ACTA2, ACTC1, ACTN2, ADAM19, ADAM5, ADAMTS12, ADAMTS2, ADAMTS5, ADGRF5, AEBP1, AFAP1L1, ALPK3, AMOTL1, AMY2A, ANGPTL2, ANKRD1, ANTXR1, ARHGEF17, ASB5, ATOH8, B3GALT2,
BGN, BIN1, BMP1, BNC2, C11orf96, C1orf198, C1QTNF5, CALD1, CALHM5, CALU, CASQ2, CASS4, CAV1, CAV2, CAV3, CBX1P3, CCDC3, CCDC80, CCDC9B, CD59, CDH11, CDH13, CDH15, CEL, CELA2A,
CELA3A, CEP164, CFAP20, CFL2, CHRNA1, CHRND, CHRNG, CHST3, CLIC4, CLIP1, CLPS, CMKLR1, COL14A1, COL15A1, COL4A1, COL4A2, COLEC11, CRK, CSDC2, CSPG4, CYB5R1, CYP2R1, CYTH3, DACT1, DEFB103A,
DEFB103B, DENND2B, DES, DLC1, DMPK, DNAJB4, DOK7, DUTP7, EDNRA, ENPP7P1, EP400P1, EPAS1, EPS8, ETV5, EXOC1, FABP3, FBXL7, FBXO32, FERMT2, FHL5, FILIP1L, FKBP9, FLNC, FMOD, FN1,
FOXF2, FOXS1, FSTL1, GGT5, GLIS1, GP2, GPC1, HEY2, HIGD1B, HOMER1, HRC, HSPB2, HSPB2-C11orf52, HSPB3, HSPB7, HSPB8, HTRA3, IGFBP7, IP6K3, ITGA1, ITGA11, ITGA7, ITGB1BP2, ITGBL1, ITPRIPL2,
JPH2, KANK2, KARS1, KCNB1, KCNJ8, KIAA1755, KLF7, KLF9, KLHL30, KLHL41, KRT18P63, LAMA2, LAMA4, LAMB2, LDB3, LIMA1, LIMS2, LMO7, LRRC17, LRRC32, LTBP2, LTBP4, MAP4, MCAM, MED7,
MEF2D, MEGF10, MFAP5, MOCS1, MPRIP, MRAS, MRPS7, MSRB3, MSTN, MUSK, MXRA7, MYBPC3, MYBPH, MYF5, MYH13, MYH3, MYH7, MYH8, MYL1, MYL11, MYL4, MYL6B, MYL9, MYMK, MYO18B,
MYO1B, MYOD1, MYOG, MYOM1, MYOM2, MYOM3, MYOZ2, MYZAP, NBPF20, NDUFA5P3, NES, NEXN, NFIC, NGF, NID1, NNMT, NOTCH3, NR4A1, NTN4, OGN, OLFML2A, OLFML2B, PALLD, PALM2AKAP2, PARVA,
PCDH18, PDGFRB, PDLIM3, PDZD2, PEAR1, PGM5, PHLDB1, PLXDC1, PMPCB, PNLIPRP1, POSTN, PRELP, PRKAG3, PRKG1, PRSS1, PRUNE2, PTPN21, PTPN23, RAPH1, RAPSN, RASL12, RBM24, RBMS3, RC3H1, RGS5,
RHOJ, RP1-206D15.5, RP1-302G2.5, RP11-301G23.1, RP11-311D14.1, RP11-315D13.1, RP11-680L20.1, SAMD4A, SBDSP1, SCN5A, SELENOW, SEPTIN11, SERBP1P5, SETD7, SGCA, SGCD, SH3PXD2A, SIX1, SLC41A1, SMOC2, SMPX, SMTN, SMYD1, SNAI2, SNX33,
SORBS1, SP1, SPARC, SPATS2L, SPECC1L, SRL, SRPK3, SRPX2, STARD13, STYXL2, SYNJ2, SYNPO, SYNPO2, SYNPO2L, TAGLN, TEAD1, TEAD3, TEAD4, THBS4, TMEM74B, TNNC1, TNNI1, TNNI3, TNNT2, TNS1,
TNS2, TNS3, TOB2, TPM2, TRIM55, TRPC6, TSPAN9, TUBB6, UACA, UNC45B, UNC5B, VGLL2, VMP1, VPS26BP1, VSTM4, WWTR1, XIRP1, ZBED6, ZBTB47, ZCCHC24, ZDHHC4, ZNF106, ZNF469

Gene list: HEYL human tf ARCHS4 coexpression
